Organism: Homo sapiens
Source: ChEA3 tissue library, other lower GI
Content: genes co-expressed with the factor in samples of this tissue

Co-expressed genes (300):
EFEMP2 PDLIM7 BMP1 EBF4 AEBP1 CBX6 HIC1 MARVELD1 MRGPRF NXN PCDHGC3 TUBB6 TGFB1I1 DBN1 AHDC1 ZYX ADAMTS7 GPC1 P3H3 STMN3 OLFML3 PTMS MXRA8 ZCCHC24 PRKACA
SERPINH1 NAB2 GPSM1 NRXN2 OAF ISLR PLPPR2 SCARF2 NUMBL CDC42EP1 EFS GYPC RTL8C RAB3IL1 EHD2 NLGN2 IFFO1 TSPAN9 CLIP3 AP2A1 OSBPL5 NDN COPZ2 CD248 TPM2
SMARCD3 PSD SCARA3 SYDE1 APBB1 BIN1 ANXA6 MXD4 GLIPR2 RAB34 RUSC2 DLGAP4 PALM LTBP3 SLC39A13 THY1 NCKAP5L NOTCH3 RARG TEAD3 IQSEC1 C1QTNF1 LRP3 COL6A2 GLIS2
VEGFB NFATC4 CD99L2 ANGPTL2 FSCN1 PPP1R18 LY6E SOX12 BGN KANK2 KIF26A COLGALT1 FBXO17 CORO6 RGMA CDIP1 EMP3 KCTD17 SLC12A4 GNL1 ADAMTS10 KRABD3 ADGRL1 BMERB1 SSC5D
GPR161 FHL3 TNXB MYADM ULK1 CMTM3 C1QTNF5 TNFSF12 ADGRA2 CHST14 TMEM256-PLSCR3 MMP19 FGD1 PLD3 DAPK3 BCORL1 FBLIM1 SLC26A10P GPR153 CALHM2 LYNX1 HSPA12B TBX2 COL1A1 HSPB6
PDE4A SLC22A17 BOK MAGED4B ADRA2C RASL12 SERPINF1 B4GALNT4 PCOLCE MYL9 SMTN SNPH PDLIM4 ZNF362 SAMD11 KLHDC8B SIX5 TAFA5 ROR2 ZNF703 SMO MRC2 TEAD2 CDK4 PACSIN3
NRSN2 VASN EIF3F CPZ PTH1R TSPAN4 CYB5R3 NACAD HAND2 FAM20C MFGE8 TAB1 FXYD6 RIPOR1 LOXL1 TBKBP1 DTX3 PPP1R14A ARHGEF40 EVI5L LRRC8A FMOD PLAC9 NCOR2 CD99
ZNF385A PCBP4 ASIC1 EVA1B B4GALT2 DLG4 PIANP DTX1 ZNF580 AGPAT1 CDC42EP2 KIF7 PKIG TGFB3 WNT4 NFIX RARA RBPMS FKBP10 F10 LTBP4 RTL5 PLCD1 COL6A1 OTUD5
CORO2B ZNF358 CTIF PACS1 RARRES2 IGFBP6 AP2M1 SNX21 HTRA1 CAVIN1 DCTD SH3GL1 ZNF853 HOXD11 IGFBP2 ERF PCGF2 NSMF SYNGR1 OSR2 TCF7L1 SRF ADISSP BRSK1 CEBPB
PLPP1 PHYHIP PLEKHA4 ARHGAP1 CCDC106 PODN ANKRD13B POMGNT2 TSC22D4 CHPF2 MAPK12 PBXIP1 SSBP4 C11orf68 EPHB6 PDLIM2 SELENOM CD276 SLC2A8 MFAP2 CIC DCHS1 PCED1A CTSF ADCY5
SCUBE2 MYC CLEC3B FBLN1 OLFML2B CDKN2C SLC24A3 B4GAT1 MGP RBP1 RFTN1 RAMP1 GNAO1 MAGED2 DCTN1 HLX OBSL1 SNX8 PKN1 CCDC85B CIZ1 DAGLA TRIP6 PNMA8B SLC4A3
TNFRSF1A ELN FZD2 MAGEH1 ZNF469 TMEM119 ADAMTSL4 NECTIN2 CDC25B LAMB2 FBLN2 PIP5K1C SPON2 STRA6 FXYD5 NAGA GFPT2 RASA3 GNAI2 LIMS2 PLXNA1 GRINA KCNIP3 ERI3 SORBS3

Transcription factor: MEIS3 (Meis homeobox 3)
